Organism: Homo sapiens
Source: Probes & Drugs

Targets (5):
- SCN8A (sodium voltage-gated channel alpha subunit 8): biochemical pActivity 5.07; cellular pActivity 5.07
- SCN10A (sodium voltage-gated channel alpha subunit 10): biochemical pActivity 5.43
- SCN2A (sodium voltage-gated channel alpha subunit 2): biochemical pActivity 5.4; cellular pActivity 5.4
- SCN9A (sodium voltage-gated channel alpha subunit 9): biochemical pActivity 6.32; cellular pActivity 6.32
- SCN3A (sodium voltage-gated channel alpha subunit 3): biochemical pActivity 5.15; cellular pActivity 5.15

Compound: PD128157
